Organism: Nakaseomyces glabratus CBS 138
Source: Gene Ontology annotations
Aspect: cellular component
Evidence codes: IEA electronic annotation

Genes annotated directly (2):
- CAGL0K02431g: located in, IEA
- CAGL0K06941g: located in, IEA

GO term: rDNA protrusion
Any of the tandem arrays of rDNA localized at the periphery of the nucleus and protruding into the nucleolus, and associated proteins. May be visible as a single or double spot by DAPI staining.
Identifier: GO:0030875
Synonyms: ribosomal DNA protrusion
Parent terms: is a cellular anatomical structure; part of nucleolar chromatin
